Organism: Homo sapiens
Source: Harmonizome dataset Pathway Commons Protein-Protein Interactions
Set type: interacting protein
Association: protein-protein associations from low-throughput or high-throughput protein-protein interaction data
Measurement: association by data aggregation

Genes (2716):
PICALM, ATF2, CDKN1A, CLINT1, HLA-A, NACA, AGPS, ATF3, GNB4, EEF1A1, ZC3H15, KAT5, RPS11, ALPP, EPHB2, AHNAK, PCMT1, MCCC1, RHEB, PSTPIP1, PPP2CA, UBE2O, TRHDE, BMPR1A, RAB1B,
ALKBH7, H1-3, HSP90AB2P, LARP4, MYO1F, CAND1, STK16, SCAMP3, ARRB1, CHD8, HSDL2, ATP5ME, ZNF326, WDR11, TINF2, UNG, ATF7IP, HNRNPA3, RGS3, CEP290, GIGYF1, RECQL4, HPRT1, DPY30, VAMP3,
TRIM21, PRKCD, EHMT1, CDC42BPB, ATP1A1, CLPB, INPP5J, GARS1, CBX5, ALOX5, PIK3C2B, ARHGEF12, PSMC4, ADK, PRKAB2, RBBP7, DMTN, NDUFA5, RO60, CYTH2, POLR1F, TUBGCP4, RAC2, C18orf32, RPL27A,
COPS4, GABARAPL2, SFI1, VPS4B, KRT6C, AGL, GRSF1, TUBG1, CLK1, SEC22B, SF3A2, PFKFB3, SKP1, DNAJC7, RRP1B, NAP1L1, SLC12A3, CDK13, MYH13, SART1, KIF11, TTBK2, TUBB8, RAP1A, CD44,
DCTPP1, NDC80, FYCO1, RXRB, LRRC40, SMURF1, DNAJB1, GSK3A, ITGA2, LEO1, HNRNPH1, CAPG, RIOK1, KIF5B, BZW1, H2BC5, CLASP2, HNRNPD, SNRPB2, CSNK2A1, KIF3A, LLGL2, CSNK2B, BAG6, CDC20,
PIP5K1B, LMAN1, AHRR, RTRAF, TOGARAM1, ITGA3, GNAI2, LRWD1, SLK, CSN2, XRCC5, MIF, PYCR1, IGHG1, KIF21A, KTI12, FAR1, STK38L, GRB10, CHM, MYL12B, RPA1, LAMB1, NONO, DDR1,
OSTF1, ATG4B, TUBB2B, CSE1L, HNRNPAB, MORF4L2, IFIT5, PKP3, DHCR7, ATP5PB, KRT16, UPF2, TOX4, NCALD, ZFP91, RPL15, GCDH, KIF26A, PHGDH, UBASH3B, PTER, AIP, GTF3C5, SUPT16H, SVOPL,
H2AC6, KRT17, NUDT1, SAR1A, RPL36, CPNE1, FAM120A, YWHAB, GNAI1, NUP93, RPL10, MYO1G, NOS3, SKA2, RPL34, GFPT1, RBM17, VPS51, RBBP4, BMP2K, PGRMC1, CAPN6, ADD3, EIF2AK2, GID8,
CAPRIN1, FTO, MAP1B, BSG, MLH1, HACD3, CNN1, LPCAT2, MALT1, APBB1, FLG, MYOCD, TFRC, BAX, INTS3, EIF6, ATP5MF, RBM7, ARHGEF1, TPM4, TIMM10, ANXA11, ACACA, PLA2G4A, MLF2,
LYZ, GLO1, ALDOC, BUB3, GOT1, RPL35A, AP3B2, MARCKSL1, FERMT1, SYK, TUBGCP3, SRSF1, DDX27, TAB1, UBE2K, TRIM28, HSPA5, POLR1A, ALDOA, STS, SMC4, UBE2S, NFKB2, PIK3R6, STAT1,
KLHL12, USP10, DHRS7, C11ORF48, HIF1A, NSDHL, DIDO1, MED14, RPL7, APP, CNOT1, COPG1, PRKCI, PRPF31, MAD2L1, SNAP25, PRKAR2B, SNX2, PRPH, SPRR1B, C8orf33, AURKB, ATP5MK, KRT27, ABLIM1,
NEK9, KPNB1, ERBB4, CALU, HIP1R, CYP4Z2P, PLAA, MBP, PFDN2, SYNE1, FKBP8, SRP14, DPYSL2, ARAP1, SPG7, RHOC, SF3B2, RPL31, AFF4, GSN, PRKCQ, EIF5A, CDK1, TXN, KYAT3,
HSPH1, SMAD3, ERCC6L, RIPK2, GM2A, PCP4, DHRS7B, PARVA, RPL3, SF3A1, SSB, CLIC1, ATP5MG, TNKS, PYCR2, ARPC2, ENAH, PRDX6, PRCC, H1-1, R3HCC1, AP2M1, TMSB4X, SNRNP40, ING3,
CAPN1, MYH11, SRSF10, ZNF510, MEPCE, YY1, EPC1, SYMPK, PLOD1, TRIM25, UBXN1, PLD1, NPM1, DDX47, SNRNP200, MOV10, PDXK, CUL2, BCAP31, CSNK1E, VPS41, CENPA, MYH3, PDE4A, KRT31,
GMPPA, RPL35, ATM, TTN, SPTLC1, MTHFD1, ARID1B, TMOD3, MBD3, ATP5PO, PPP3R1, TOP2B, KRT35, RPS12, RHOG, GART, IPO8, ANKFY1, MARK1, H2AZ2, PGAM2, M6PR, TFG, EIF4A3, SIPA1L2,
MAP7D1, RPS23, GNL3, VPS35, ARR3, PSME3, CCDC124, LRRC57, MAPRE1, TIMM50, DSG1, SNRPE, MATR3, SACM1L, IPO7, LANCL1, RPL13, SRRT, MYO1C, CDK9, ACTG1, CNTNAP2, DDX6, SARNP, TUBA1A,
SSH2, CDC5L, NSUN5, RAB4A, BTAF1, RAB11FIP5, EIF4A1, AKR7A2, MINPP1, COASY, NFKB1, PDCD6IP, SAMHD1, PBRM1, EXOC2, SNRPG, KRT14, SPOUT1, WDR1, ANP32A, TUT4, DNAJA1, GNL2, MDH2, KPNA2,
RDX, INTS6, ARHGAP17, SMC1A, ILF3, MYC, UBD, CPNE8, COX17, PPP2CB, SAFB, HMGB1, PPP2R2D, KARS1, MYO3B, CIRBP, NEFM, CLTA, ARPC4, EIF4G1, UBN1, RPL21, EPB41L3, THBS1, ATIC,
NBR1, CNOT12, RANBP2, MAP3K11, CCT8, NBPF8, ARPC5L, RAB1A, VIM, FANCI, ARAF, UBE2N, TPM3, UBE2C, LGALS3BP, ATXN2L, FAM91A1, TTK, PDPK1, RPS4Y1, PABPC1, CDSN, SPINDOC, SUCLA2, EIF3M,
KRTCAP2, SMAD9, KRT81, MAGED2, PRKCZ, RAE1, RPS10P5, UPF1, VSNL1, ITGB4, NUF2, MARK3, EFHD2, LSM12, CAPZA1, KRT18, TTC39B, RPS6, RCC1, HYOU1, MED24, ASB2, ATR, PFKP, LASP1,
CYP11A1, TUBB2A, MRGBP, UBQLN1, SEPTIN2, SLC25A18, CCAR1, RPS7, MYH2, MED1, PHLDB1, KIF27, BCL7C, PRKCB, STAG1, SLC25A13, HCFC1, EFTUD2, BRD2, PIP4K2C, HNRNPCL1, RCC2, RPS4X, MAP1S, RHOQ,
CBL, DNAJC10, TNFRSF14, RBM43, FCSK, SET, MEAF6, CTSG, KRAS, SF3A3, SMC3, SMG1, RFC4, MYH10, LRRC47, TARDBP, NIPSNAP1, CASP10, DNM1, PCYOX1, PRPF8, SGO2, NUDT4, WDR5, KLC1,
MAPK6, IVNS1ABP, EIF3K, PIK3C2G, CKAP5, NBN, ALPK3, SEC16A, PSMC6, RIGI, RAB8B, CCT7, CDK2, TOP1, DNM1L, S100A16, PIK3CD, FAU, C3, PNKD, TCP1, IFI6, CDKN2AIP, ZNF512B, PDHB,
SNRPF, PPIA, PTBP2, HPCAL1, COXFA4, VAC14, CYTH1, MAP3K3, SERTAD4, SIK2, UBTF, NR2F2, GNA12, H2AX, CCDC22, NUP107, EPRS1, YLPM1, RPS27L, PPRC1, RPS10, H2AC25, RSL1D1, TGIF2LY, RPLP1,
RAB11B, BCKDHA, H2AC19, MYBBP1A, GPC6, HDHD5, INTS8, WASF1, PSMC2, DNAJA4, HUWE1, SUPV3L1, NRF1, PAK4, OXSR1, CYBB, TUFM, GNAS, SNRNP27, DAB2, LSM14A, NR2C2, XRCC6, SRSF3, PGRMC2,
ANAPC5, SPIN3, SLC5A3, SNAPIN, STK24, CHEK1, CHMP4B, ITGA6, CNN2, BICD1, DLD, EIF3B, FGFR1, PFKL, EBNA1BP2, CCT4, UBR5, CCT3, HBS1L, KRT10, STK31, KRT4, MED30, GAR1, MAP4K2,
RPL22, PSMC3, MRPS15, SLC25A6, GLYR1, RAB14, PTPN11, MED12, ST13P4, GTF3C2, EIF3G, HERC2, OFD1, MTAP, RABL6, GNPAT, DDAH1, ZNF207, RPS17, SNRPD3, IPO5, CAPZB, H2AC13, ORC3, MORF4L1,
CLDN3, SRPRB, INO80, ASB9, RPLP2, ANAPC1, THOC1, MAP2K7, FANCD2, DNAAF5, CORO1C, BUD13, CYP19A1, RPRD1B, COG1, ACE, KRT19, ATG2A, RPS25, SRSF4, PSMA1, ETHE1, RAB11A, AARS1, LDHB,
NOP58, RPA3, AKAP11, ACAT1, TKFC, GPS2, CHCHD3, DEPDC7, TIA1, CMBL, PSMD2, NKTR, PLCG1, SSRP1, API5, WDR45B, YTHDC2, EIF4G3, PLCD3, ARHGAP1, KRT13, GUCY2F, RAVER1, RBM4B, RAB6A,
SNX1, TRIM45, PGAM5, RRAS, WDR48, BANK1, PTGES3, UTP14A, GTF2I, DSTN, MAD1L1, KMT2E, PPM1D, ATP1B3, NIPSNAP2, NR2F6, RALY, TSPAN8, CD9, SSH1, GPC4, ARHGAP21, MAP3K1, RPL37A, CLTCL1,
EXOC3, KNL1, RFC2, USP24, RAB33B, NDUFAF4, RPS9, LGALS4, TIMM23, MARCKS, TNRC6B, CANX, SLC25A12, NEK1, CWC15, HDAC1, DOCK7, NOS2, NUCLEOLIN, GOLGA4, UBA52, EHD4, FHOD1, VRK1, DBN1,
NCAPD2, LRRFIP1, COPB1, ETV6, PAFAH1B1, DBT, RPL13AP3, PTPN18, ATXN10, BAIAP2, IGHM, GLMN, PPP2R1A, EPHB4, DGKG, FASN, XPO7, PDCD6, PPM1A, NUP188, NELFB, EPB41, MAPKAPK2, INTS12, SLC25A10,
NDUFS1, ATP6V1E1, RASSF5, FIG4, TBL1XR1, EPCAM, DGKE, RAD50, MRPS22, DTD1, KEAP1, POLR2H, SEPTIN9, PRPF40A, CYB5B, IFRD1, PLK1, BAIAP2L1, CFL2, GEMIN6, NIF3L1, TRIP13, MOGS, AUP1, RFC1,
DDX23, ATP6V1G2, INTS13, ZSWIM9, ESYT2, UBR3, ADAP1, EP400, GSTP1, RASSF1, PROM1, RNMT, PSMB5, TF, BAG2, COPS7A, CASP14, CPSF7, TPI1, GMPS, PDCD10, TAF15, FBL, NCK2, HIPK1,
SH3BGRL2, BID, PPP1R12A, CUL5, PALM2AKAP2, MX1, CAPNS1, MDN1, EIF2S3, UNC80, PUM1, SELENBP1, ICAM3, KTN1, RPL32, GDI1, BTK, EML4, PRKCA, MYLK2, TBK1, FLG2, WDR26, CCT2, NOP10,
PTBP3, PURA, ABCF1, FNTA, PDIA3, FAF1, HNRNPL, CDK5RAP2, RTCB, ITGA4, AQR, PKN3, PACS1, EIF3C, RPS6KB2, ACOX3, BRAF, FIS1, BCAR1, MAP1A, HEMGN, AIFM1, GABARAP, DOK2, RBMXL2,
WDR33, BCL2L1, EEFSEC, TEC, AZU1, MDM2, HM13, PRKAR2A, SCO2, CCNH, AZGP1, RSU1, FHL3, TRAPPC3, DNAJA2, MED12L, ERH, YBX1, PSMA5, VCP, ANXA6, SFPQ, CLASP1, NUP155, OAT,
TIMM44, THOC6, CKB, ERBB2, ORC2, GBA1, MCM3, ABRA, COPS3, POLDIP2, DDX18, FLNC, HADHA, DMAP1, DAD1, COG4, TANC2, NUP205, KRT2, EEF1A2, RING1, RPS2, GNB1, EXOC1, MARK4,
PLA1A, GULP1, HSD17B4, CDKN2A, STOML2, NUDT21, KMT2B, NUP214, MYL12A, ATG7, SMARCA2, GRAMD1A, PEBP1, RAD52, RAD18, LONP1, ARCN1, CHD7, GMDS, SNAPC4, SEC61A1, SSUH2, PPFIA1, PLEC, POM121,
UCHL1, NCOA5, GBE1, MLLT1, CRKL, HNRNPUL2, BRD7, RNF130, DNAH1, ACTG2, HSPA1L, PCBD1, CDC27, TTR, FKBP1A, DUSP23, SEC31A, SMARCAD1, LGALS3, MAPK14, PDIA6, PCCB, DTYMK, ACOT8, MRPS27,
RPL4, ARHGEF6, REPS1, RAD21, CST4, SNW1, MYH14, ACACB, POLR1C, FYN, CYP2C8, PDHA1, CNN3, IDH2, SQOR, SRP72, H2AC1, RPL24, SFXN1, PCP4L1, MSH2, TPD52, NPEPPS, CALB1, DHRS2,
STXBP5, H2AC12, ABAT, TSC2, PLIN3, KRT76, NT5E, BAZ1B, SYN1, CNTRL, GUK1, YAE1, PHACTR4, RBMX, HADHB, MRPS9, WASHC2C, MAP4, WRNIP1, UBE4B, PSMD1, AHSA1, TBC1D15, ARPC3, PCBP1,
CASP3, SORBS1, ATP5PF, SNRNP70, BCL2L2-PABPN1, BUB1, SRSF5, MAGEE2, RBM45, CDK5R2, MVB12A, SLC25A4, TNPO1, PIP5K1C, GAK, MNAT1, KRT80, COPS6, SHMT2, SCP2, HSPA9, PABPC3, ACSL4, TUT1, VDAC2,
RAB35, TLN2, RPS27, MRPL16, KANSL1, FEN1, SLC7A6, PTPN9, SHMT1, SDHB, GLB1, CSTB, RPTN, RPS26, TNFAIP2, ADNP, PAK2, LIN7A, SETX, RAB39A, ZC3HAV1, CNOT9, USP26, SS18, ESYT1,
KRT3, RRS1, MMP14, GCN1, HNRNPF, CPSF6, MAPK1, VPS72, ARHGEF7, RAB3C, ATP6V1B2, ANK2, WBP2, TGFBR1, MAP2, CPS1, RRP1, WDR62, SLC25A11, RCN2, NOMO3, DYNC1LI1, SF1, SNRPC, EIF3I,
DRG1, INPP4B, DDB1, NEDD1, FABP4, ACADVL, TJP1, NCOA3, PSMA7, HLTF, POLR1B, DYRK1A, LMAN2, JUP, BOLA2, FLII, PLA2G7, DOCK2, CYFIP1, ACVR1B, MYL6, DOK1, FBXO25, CLPP, CPLX1,
NUP153, APC2, NOP2, TUBA1C, ZC3H4, ARHGDIB, DYNC1LI2, GATAD2A, DLST, FUBP1, PTGES2, FTSJ3, MTR, TMEM205, MYO1E, ASB12, CDC23, H3-3A, CALCOCO2, DDX5, TMEM94, EIF2A, PIP4K2A, ADCK1, AMOT,
TESK2, DYNC1H1, DDX50, IARS1, GTPBP1, RPL13A, CUL1, DNM2, PFN1, MCM6, WASF2, USP42, PLS3, EMD, STARD10, SLC25A3, HSPA1B, SHOC2, PPP5C, AHCY, HNRNPA0, EXOC5, MAPK8, TNPO3, TBKBP1,
CORO1A, RPL3L, COTL1, ARID2, ACTBL2, UBC, DPF2, MRPL44, TNK1, ATP5F1D, GFAP, SSR3, FYTTD1, INPP5K, SF3B1, CALD1, WNK4, CALR, KHDRBS1, ZFR, ATAD3C, PRXL2A, VBP1, MYL6B, OXCT1,
PRKD2, PAK5, SARS1, APBB1IP, CAMK2D, RFX1, RBM12B, UBA5, CUL9, PRKAB1, TEX10, FH, CNGA3, ACSM2B, GTF3C4, ARL8B, RPS16, PFDN5, LUC7L2, TNIK, FNIP1, THRAP3, TCOF1, RPL36A, CNOT10,
GPN1, NXF1, MRPL45, ARL2, FOXK1, ATG4A, XRN2, COG6, BBS4, PCBP2, AKT1, BACH2, DGAT2L7P, KRT78, LTV1, MYO6, AP3D1, ZW10, PTBP1, FXR2, RPS6KA2, COPS8, NELFCD, ACTR2, TRIM24,
PYGB, MLLT11, SPTBN1, METTL13, SKA3, F7, SLC16A1, DDX54, CTSA, SNX5, SF3B4, LRRC1, EXOSC4, IGKV1-5, NFIC, RPS6KA3, NCAPH, ARPC1B, IQGAP2, MMP2, PRPF39, ABO, SREK1, FPR1, LTN1,
PRPF3, SSH3, CTNNB1, DYNC1I2, NTRK1, USP48, RPN1, PLEK2, KRT77, VAT1, CFL1, PCYT1B, RBM39, KCNAB1, KRT33B, PTCD3, RFC5, NOC3L, PURB, ARID1A, SMCHD1, SAR1B, MRPL12, FDFT1, AXIN1,
SNRPA1, RPL26L1, LAD1, OLA1, PSMB6, VAMP2, TRUB1, RAB21, NUDT16L1, AP2A1, LRP4, HSPA2, SRSF9, HNRNPH3, ATG16L1, PARP4, PIGS, CPOX, PUM2, NCOR2, ACLY, KRT85, CKMT1A, ATP5F1C, RRN3,
MED27, SART3, MAOA, CDK7, NUP88, ERBB3, TAGLN2, CSNK1A1, CTPS1, RNF17, EIF5B, SPTA1, MYOC, UBE2V1, PWP1, PTPN1, CHERP, FLNA, ACVR1, SERPINB13, H2AC21, PCYT1A, STK38, SPIN1, EXOSC1,
TUBA1B, STX4, LARP1, DIAPH3, DOCK1, COIL, DNAJC13, NUMA1, IPO9, NLK, PRPS2, PRDX1, KIT, PKMYT1, ERAL1, TALDO1, WDR77, CPAP, PKM, MYL3, NME1, ACSL5, HSPE1, GPA33, MSR1,
PSMB3, MAP3K4, LETM2, CAPZA2, DDX42, GAPDH, TM9SF2, EEF1D, S100A2, FN1, MYO18B, MYO1B, HNRNPUL1, ANLN, IGHG2, VMAC, PSMD6, CSNK2A2, APLP1, TPT1, NEK11, ACTN3, ENO2, HEBP2, BEND5,
AKAP9, SERPINB3, HTR7, SIN3A, IMPDH2, CFTR, DDX19A, ANP32B, OGT, KRT82, SUGP2, ZCCHC8, LRRK2, TLN1, RCBTB1, RCOR1, MRPS31, SERPINB2, LUC7L3, AP2B1, PFDN1, THOC2, ACAD11, POLR2E, RPL18A,
APOBEC3B, DSP, RPLP0, C1QBP, TUBA4B, FBXO2, EXOC7, AGR2, STRBP, SHBG, CAMKK2, STBD1, H2AC14, RPS28, ATP1A2, CPNE2, TTC21B, GAPVD1, WASHC4, QDPR, SNX12, CPA1, CSNK1G3, CRISPLD2, CKM,
MAPK3, RUVBL2, GOLGA2, ELOB, WNK1, CENPF, S100A7, KRT8, NCOA7, PKNOX1, MSN, NEDD4, DDX24, PFDN4, ALYREF, TRMT1L, SRSF2, ITGA11, SEH1L, SCN10A, AGO1, ABCC5, NUFIP2, PTN, NSUN2,
NOLC1, HSP90B1, NUDT3, RBM10, MAP3K2, PAK6, DNAH3, USO1, CEPT1, TSG101, MVP, SDHA, HSD17B10, KBTBD6, MAG, ATP5PD, U2AF1, FER, H1-6, ST13, SPTB, CDC16, MRPS21, DHX57, HSP90AB1,
SMARCA5, EP300, GALK1, EPDR1, RPSA, HNRNPA1L2, POTEE, STRN3, RBM28, RBM4, GSTM5, PRRC2C, NME2, RFX5, GET3, IK, LYN, DAP3, CHCHD6, SYNGAP1, TANC1, P4HB, HSPA7, F8, KIF5A,
PPP2R1B, TUBB1, PIK3R4, ACTR5, ATRX, CTNND1, RPL23A, SRSF6, PGD, SEC13, H1-0, PIK3CB, MYH6, HNRNPA1, BABAM1, GLA, CCDC106, DMD, RNF2, LSM2, EEF2, ELMO1, INPPL1, FARSB, DYNC1I1,
SERPINB4, BSN, H1-10, MELK, ALDH1B1, NEDD8, TRA2A, H2BC12L, PUS1, PRSS1, CD81, SRP19, NQO2, TPM1, VTN, GEMIN4, CHD4, RPL36AL, SERPINB6, ERLIN2, COPG2, CTTN, MAPRE2, ACAA1, DLAT,
PTCH2, DDX21, PABPC5, STIP1, PTK2, TIAL1, WEE1, RBBP5, CD46, SAFB2, NF1, PPP3CB, SUN2, MME, GUSB, RALB, DHX29, STAT2, TMEM109, NUDC, LMNA, TSR2, ATAD3B, AFG3L2, AP1B1,
TBC1D4, PDLIM5, CPSF1, PIK3R1, UBAP2L, ACOT9, SMARCB1, PCK2, SIK3, AIMP1, SRP9, RPL7A, WDR36, SNRPD1, VPS33B, SRC, SNRPA, PCNT, DSG4, MPRIP, PIK3R2, BUB1B, TMX1, POLR2A, ELF2,
TSLIG3A, VASP, EXOSC6, XPO1, LGMN, PIPOX, PSMD12, ZNG1F, SNUPN, STX7, AP2A2, SHC1, NSD2, UTP3, FCHO2, CPSF3, KANK2, ATP5F1A, NSMAF, SCARB2, NKRF, EIF3L, CIZ1, EDC4, RFC3,
ANXA7, PAICS, PFDN6, CCDC85C, SF3B3, NCCRP1, TMED2, ARHGEF11, CTNND2, RACK1, PRKAA1, PPID, DNAH2, PRKAR1B, ILK, TP53I3, ECPAS, CRK, EXOSC9, SPATA24, RBM15, CS, PSD4, CDK4, ACD,
ACTN2, DNAJB11, DCTN1, STAT3, H1-4, CUL3, NIP7, ATP13A2, PREPL, P2RX7, SEPTIN7, TRAP1, TSR1, YWHAH, DCPH1, PDE4D, POF1B, HRNR, KATNAL2, SRPX, UQCRC1, EIF4B, POLR3D, DDX20, POLE,
MTA3, FMR1, DCD, MRE11, SCCPDH, ARHGEF2, RAB3GAP2, KDM1A, KRI1, DSC2, SUMO1, SRSF7, SPTBN2, PDLIM7, UFL1, HCFC2, SSR1, OPTN, LIMA1, TNPO2, YEATS4, TGM3, DES, CCT5, HLA-H,
RAB7A, DCTN2, GSK3B, TSC1, SUMO2, ANXA4, COPS2, UTY, AKAP5, IQSEC1, UCHL5, ALDH2, ZC3HAV1L, PFN2, ANAPC2, H2BC7, TPM2, SV2A, ACP1, ARF5, COPRS, MYO15B, PTPN23, CRYAB, BRI3BP,
ARL8A, ANAPC7, PRDX2, HBA2, PABPC4, ICAM1, CARD10, FRYL, DDX19B, SYNGR1, RPL8, LOX, PLK4, SMTN, CBX3, ALG1, CWC27, PC, MRPS5, NAA15, RPS18, ZC3HC1, MTREX, ETFA, MRPS17,
CCNT1, GSDME, RPS6KA4, CDK5, PITPNB, MAGOH, NCOR1, PPP1CA, MYH9, MAP3K14, SUPT6H, NDUFA8, ACTN4, PKP1, TUBA3E, IRAK1, ELOC, ARFGEF2, RAD51, SCYL2, NAA10, ACTA1, COPB2, NRAP, ALDH3A2,
GATAD2B, ATP9A, HIC2, RAN, PRPF6, ACTA2, IPO4, ABHD12, ACTR8, EZR, CES2, PLP1, SMC2, DGKZ, GSPT1, EPS15L1, RNH1, NHERF1, ARHGAP8, DNAJC11, MYO18A, DPM1, IDH1, CSTA, MCM5,
CTSD, ARHGAP32, SVIL, CACNA1S, PROSER2, LIMK1, CALML5, TP53BP1, MPO, SRPK1, OTUB1, HTATSF1, SNRPD2, ACIN1, XPO4, ERC2, VCAM1, NCAPG, EIF4A2, KRT24, DOK6, VCL, PSMB2, A2M, S100A11,
TRIM41, ACTR3, YWHAG, DDX41, ADD1, POGZ, CCDC47, MDH1, SLC6A2, CTNNA1, FLCN, EIF2B4, RAB5A, HNRNPU, KIF2C, GTF3C1, FIP1L1, CSNK1A1L, FLNB, LETM1, OTUD4, LGALS7B, ENO1, IRS4, CKAP4,
UBE2M, PRP4K, RRBP1, ELP1, BCLAF1, RHOJ, PPP4C, EPS15, EIF3D, KNTC1, MRPS14, AFDN, PIP4K2B, CHAF1B, LRRC15, PLLP, CLTB, KRT32, IGF2BP1, PGAM1, KRT75, ATP2A2, BZW2, WBP4, SNCA,
AZI2, MRTFA, PPP6C, MED4, HNRNPK, MAIP1, PABPN1, SRP68, PPL, ZMPSTE24, POTEKP, EXOC4, IRGQ, PYGL, CDC73, PLG, DUT, SCRIB, NCF1, MYCBP, TRPV4, TAF9, MTDH, S100A8, GNB2,
VDAC3, YWHAQ, ANPEP, ZWILCH, GYG1, RFT1, SRRM2, OSBPL8, TGM2, UBE2Q1, MIDEAS, RPL26, DGKH, MGMT, ACTN1, ANKAR, PPIB, MYH1, CPSF4, RBM15B, KMT2C, ASNS, KRT1, NDUFA13, MAPK7,
UBE3B, ILF2, EPB41L5, PIP, OPA1, MTA2, MAP2K3, PRKRA, RANBP1, PAK1, MTOR, PAXIP1, EXOSC10, MOB1A, HSPA12A, TAF11, PPP1CB, TPP1, THEM6, ANKRD18A, AGO3, STRAP, EPHX1, KLC4, GGH,
RAD23A, AURKA, PFKFB2, SYN2, GDI2, MARS1, GOLGB1, TYK2, ULK3, CPSF2, TOMM22, TGM1, SERPINB1, KPNA1, MAP2K2, IGF2BP3, HAT1, ACOX1, IQCB1, H2BC13, NACC1, BAG4, SMN2, PSMA4, LRP1B,
IFT54, RPL18, PSMC1, BBS1, XPOT, MAPT, ROCK1, ARFIP1, RUVBL1, HNF1A, ACSL3, LAMP1, C11orf58, VPS45, H3-4, ZNHIT3, CCNB1, SDC3, SMARCE1, SMARCC1, ESR2, MACF1, JAK2, KRT9, DENND3,
DCK, GET4, CSTF3, RPS3, PRDX4, PKLR, SPTAN1, RPL38, HSPA6, MSH6, LAP3, TNK2, TUBB4A, NDUFS7, ATP6V0D1, HCK, NUP37, DECR1, GRWD1, VPS36, COPS7B, HNRNPR, ACTR1A, PRKAR1A, EPB41L2,
RPS8, NUP210, PIK3R5, BRD4, ACTC1, PRKG1, TWF2, AP3B1, ANXA1, STUB1, DIRAS2, SACK1A, MAP1LC3A, HSD17B12, SYNCRIP, PSMA2, DDOST, PRKAG1, CYB5R3, EIF3J, HSPA4L, EEF1B2, SAG, DNASE1, RPL28,
FNTB, KIFBP, PDS5A, SEC23A, EPHB1, PEA15, WAPL, H2BC17, PFKM, SENP3, AIMP2, ATP6V1A, UQCRC2, MRPS11, MCM7, ARF4, PPM1B, CARM1, STAB1, PCK1, NDUFAF3, NCBP1, SGTA, DDX3X, SERBP1,
TRIP12, TPD52L2, INPP5D, RPL12, PGM2, HIRA, SSBP1, TRIO, ATP6V1C1, BPNT1, TUBB4B, NEBL, TENM3, UBL4A, KCNH2, ARSB, SEC23B, TMED10, ACO2, LCK, EPS8L2, HDLBP, PRMT1, KMT5C, PRH2,
POLR1G, EPC2, CHUK, H2AC4, MED13, POT1, PNN, PPP2R5C, G6PD, POFUT2, WASL, UBE2L3, RAB5C, GRB2, GYS1, TECR, SHROOM3, NAT10, CCT6A, PELO, ALDH9A1, LIMS1, PRPF19, RPS6KA1, CD4,
AR, ALB, SEMG2, CAMK2G, TMEM33, RIMS2, PDIA4, PRKDC, SLC37A4, APOD, C2CD5, CLNS1A, COX6C, HSPA4, LAS1L, IGF2BP2, PRKN, CPNE3, LRP11, CLTC, H2AC7, SEC61B, LGR4, CPT1A, ARF3,
STK3, DDX39A, EGFR, NIPBL, TP53, INA, SFN, PAK3, KMT2D, UMPS, DHX15, STAG2, PCF11, CDK12, VPS33A, B3GAT3, SLC25A22, POLR3E, TMOD2, SNRPB, SCAF8, COMMD5, H1-2, MCL1, EXOSC3,
FUS, PSMA6, RBM22, PLS1, MYH8, RPL30, COPA, GNB3, UBQLN2, G3BP2, GNA14, KRT71, SEC31B, GABARAPL1, STAU1, ANGPTL4, DDX17, ANXA2, TNRC6A, ATAD3A, PSPC1, MAPK9, TNS2, HLA-B, EIF2AK4,
DDX39B, NCOA6, KCTD3, POP1, SPEN, ECH1, ATP6V1H, PELP1, HSPB1, RNF32-DT, ADAM28, EPHA3, CDK6, DAGLB, CGN, AFG2B, ENO3, RPS20, KHSRP, NCF2, TAF5L, PIK3CA, COPZ1, AAK1, PES1,
SLC25A24, KRT6A, ABCF3, RACGAP1, LDLRAP1, PGK1, DLGAP4, TMC1, PHB1, SMARCD1, MAP4K5, TAF12, TUBA4A, LBR, PIP5K1A, SH3GL2, TUBGCP2, CAD, DRC4, SETD3, JAK1, RPN2, TUBB6, PKN2, SURF6,
RMDN3, THAP1, SRSF11, KIF4A, TBL2, INTS1, PSMD11, SERPINH1, ERG, LMOD1, ENC1, H4C6, CLP1, TKT, CHD1L, KRT5, HMGCS2, WIZ, PRTN3, LYPLAL1, DOCK5, LYAR, ARG1, BLM, VSIG8,
MAP1LC3B, EEF1G, CDC42, MYCBP2, DDX46, PIK3C2A, ZBTB7C, POLR1E, PSIP1, RPS13, LGALS13, NTPCR, CPT2, KRT6B, LENG9, RPS24, ERCC1, XPO6, CDK3, PPP2R2B, ITGB1, SMARCC2, RBBP6, COPS5, GANAB,
AP3S1, TAOK1, CEP250, STXBP1, IQGAP1, DDX1, CHAF1A, RBM34, ZC3H18, EIF2S1, TUBA3C, VPS13D, ATG3, CLCF1, RPL10A, MAP3K7, RPL10L, ARL1, ARGLU1, ABL2, ARPC1A, CIITA, TOP2A, TTC1, DARS1,
CAV1, EIF4G2, CALM1, MCCC2, COX4I1, DIAPH1, SND1, VAPA, BABAM2, DKC1, STK4, DOK7, MYO1D, SLC25A5, HAUS1, ACADM, MAT2A, CUL4A, TMEM160, TUBA8, NADSYN1, RPA2, COA6, RAB5B, VHL,
RRP12, AAMP, DNAAF4, UNC45A, ANGPT2, MLKL, RAB10, RPL7L1, BRIX1, NCKAP1, WASF3, GTPBP4, ATP5F1B, HP1BP3, DDX3Y, RPLP0P6, PAN2, PLD2, CLPX, CYTH3, AMPD1, NOM1, MKI67, ARRB2, UBB,
AGK, HNRNPM, USP7, PSTPIP2, TANK, ASPH, PEF1, PSMD3, LIMK2, PCNA, CNDP2, MYH7B, CNOT3, AGO2, PRDX3, AKAP8, PIK3R3, RPL5, ETF1, CDIPT, PLOD3, RPL29, GCC2, MFAP4, CSNK1D,
ACAD9, RBM25, YES1, RANBP9, RAB15, RPS15A, H2BC21, DAZAP1, RPF2, MRPS6, PKN1, JUN, HNRNPDL, DEK, NEFL, USP39, RPL23, TPR, PLCB3, SDF4, RANBP6, PSMB7, ARPC5, SGPL1, PLXNB2,
ATP1A3, NOP56, SEC24B, MRPS2, HIRIP3, ASAH1, RPS3A, HADH, AFG2A, DYNLL1, ACSS2, ZYX, MTHFD1L, HNRNPC, PARVB, CAT, RIN2, RAC1, PTS, ERAP1, HELLS, NPHP4, TUBB, U2AF2, RPL11,
YWHAZ, ACTR1B, ARF6, FSCN1, BRD3, MED16, EIF3E, GTF3C3, HDAC2, PUF60, CHD3, TAOK3, RBM3, CHTOP, DOCK8, PPA1, RBM47, XPO5, PPP1CC, IMMT, EIF5A2, APOL2, TRRAP, RPL27, G3BP1,
FOXK2, SMARCA4, ZBTB1, SLC3A2, LACTB, UCK2, MAP7, RPS5, RPS19, TMPO, WDFY3, TBC1D2B, HSP90AA2P, FAM186B, CAB39, EHD1, ARF1, GEMIN2, RAP2C, EIF3H, MPP2, TWF1, MYH4, HSPBP1, MAP3K5,
GSTM1, FERMT2, CPNE4, SLC25A1, LDHAL6A, PHB2, DHX8, AKAP1, GRPEL1, TARS2, UBA1, MROH1, DTNA, EIF2D, IQGAP3, RBM14, NRG1, TOMM70, PHKA2, SQSTM1, CAP1, MTPN, RALA, SEPTIN11, RIF1,
PIK3CG, FAM162A, SCN1A, VTA1, EWSR1, ITPK1, RNPS1, SRP54, HEATR4, U2SURP, PSMD13, RPL14, EXOSC2, CHMP2A, PTK2B, CBS, EIF2AK1, HTT, LRRC59, CORO7, CLIC4, FAR2, DHX30, S100A9, ASH2L,
DHX9, HR, ACTL6A, COQ8A, PTGFRN, HNRNPH2, STX3, EIF2S2, APEX1, PSMA3, VDAC1, LLGL1, SSR4, LMO7, XPNPEP3, GOLGA3, CCN2, PRPF38B, YTHDF2, DNTTIP1, YBX3, HSPD1, QPCT, SYNJ2BP, CSK,
RAB8A, ZNF638, PRMT5, NSF, BRD8, AGO4, PABPC1L, ZRANB2, ELAVL1, HMMR, MAP2K4, NIBAN2, HSP90AA1, PRRC1, RUSC1, MMS19, NAP1L4, NDUFS3, PTRH2, PPP2R2A, H2AC20, RPL17, TNNI2, PCCA, HAUS7,
ZNFX1, CDCA4, MYO3A, NRIP1, PSMB1, MARK2, WDR18, HNRNPA2B1, GNE, BCAS2, MRPS35, HSPA8, ECT2, TPX2, CBR3, PAIP2, TUBB3, LRPPRC, MED23, YWHAE, SLC1A5, RPL6, SKA1, IL25, AKAP7,
TEFM, RPS14, MMRN1, CDH1, SRPK2, SUGT1, KDM6A, ACVR2B, EPPK1, PSMC5, PARP1, UGDH, RANGAP1, MED17, ROCK2, PLRG1, ESR1, WASHC3, BAZ1A, MYH7, SRRM1, POLD1, SPEG, SEC24A, TK1,
ACBD5, CHP1, PDZD8, DHX36, CAMK2B, KYNU, PDE4DIP, QPCTL, RPL19, COX5A, NEFH, SEC24C, GPI, LDHA, OSBP, LUZP2

Set: ACTB
actin, beta. This gene encodes one of six different actin proteins. Actins are highly conserved proteins that are involved in cell motility, structure, and integrity. This actin is a major constituent of the contractile apparatus and one of the two nonmuscle cytoskeletal actins. [provided by RefSeq, Jul 2008] (NCBI Entrez Gene Database, 60)
Link: http://www.ncbi.nlm.nih.gov/gene/60
